Organism: Homo sapiens
Source: Enrichr library Virus-Host PPI P-HIPSTer 2020
Set type: human proteins that interact, or are predicted to interact, with a virus or viral protein
Resource: http://phipster.org/

Genes (408):
A8MQB9, A8MYG8, ABTB1, ABTB2, ABTB3, ACAP1, ACAP2, ACAP3, ACBD6, AGAP1, AGAP11, AGAP2, AGAP3, AGAP4, AGAP5, AGAP6, AGAP7P, AKT1, ANK1, ANK2, ANK3, ANKAR, ANKDD1A, ANKDD1B, ANKEF1,
ANKFN1, ANKFY1, ANKHD1, ANKIB1, ANKK1, ANKLE1, ANKLE2, ANKMY1, ANKMY2, ANKRA2, ANKRD1, ANKRD10, ANKRD11, ANKRD12, ANKRD13A, ANKRD13B, ANKRD13C, ANKRD16, ANKRD17, ANKRD18A, ANKRD18B, ANKRD19P, ANKRD2, ANKRD20A1, ANKRD20A2P,
ANKRD20A3P, ANKRD20A4P, ANKRD20A5P, ANKRD20A8P, ANKRD22, ANKRD23, ANKRD24, ANKRD26, ANKRD26P1, ANKRD27, ANKRD28, ANKRD29, ANKRD30A, ANKRD30B, ANKRD30BL, ANKRD31, ANKRD33, ANKRD33B, ANKRD34A, ANKRD34B, ANKRD34C, ANKRD35, ANKRD36, ANKRD36B, ANKRD36C,
ANKRD37, ANKRD39, ANKRD40, ANKRD42, ANKRD44, ANKRD45, ANKRD46, ANKRD49, ANKRD50, ANKRD52, ANKRD53, ANKRD54, ANKRD55, ANKRD6, ANKRD60, ANKRD61, ANKRD62, ANKRD63, ANKRD65, ANKRD66, ANKRD7, ANKRD9, ANKS1A, ANKS1B, ANKS3,
ANKS4B, ANKS6, ANKZF1, APP, ASAP1, ASAP2, ASB1, ASB10, ASB11, ASB12, ASB13, ASB14, ASB15, ASB16, ASB18, ASB2, ASB3, ASB4, ASB5, ASB6, ASB7, ASB8, ASB9, ASPG, ASZ1,
AURKA, AURKC, BANK1, BARD1, BCL3, BCOR, BCORL1, BRCA1, CAMKK1, CAMTA1, CAMTA2, CASKIN1, CASKIN2, CASP1, CASP10, CASP14, CASP2, CASP3, CASP4, CASP5, CASP7, CASP8, CASP9, CCDC144A, CCDC144CP,
CCDC87, CDC42BPG, CDK1, CDK11A, CDK11B, CDK2, CDK4, CDK6, CDKL1, CDKL3, CDKN2A, CDKN2B, CDKN2C, CDKN2D, CILK1, CLIP3, CLIP4, CLPB, CSNK1A1, CSNK1D, CSNK2A1, CSNK2A3, CTTNBP2, DAPK1, DAPK3,
DCLK1, DDR2, DGKI, DGKZ, DZANK1, EGFR, EHMT1, EHMT2, ELK3, EP300, ERBB2, ERBB3, ERBB4, ESPN, ESPNL, ETS2, EZR, FANK1, FEM1A, FEM1B, FEM1C, FN1, FYN, GABPA, GABPB1,
GABPB2, GIT1, GIT2, GLS, GLS2, GPANK1, GRB2, GRK1, GRK5, GSK3B, HACE1, HECTD1, HIPK4, HSPA4, HSPA8, IBTK, IKBKB, ILK, INVS, IRAK2, KANK1, KANK2, KANK3, KANK4, KIDINS220,
LATS1, LIMS2, LRRK1, LRRK2, MAP3K1, MAP3K4, MAP3K6, MAP4K1, MAP4K5, MAPK1, MAPK13, MAPK14, MAPK3, MAPK4, MAPK6, MAPK7, MAPK8, MARK3, MAST1, MAST3, MAST4, MELK, MIB1, MIB2, MINK1,
MPHOSPH8, MTPN, MYO16, NEK3, NFKB1, NFKB2, NFKBIA, NFKBIB, NFKBID, NFKBIE, NFKBIZ, NIM1K, NLK, NOTCH1, NOTCH2, NOTCH3, NOTCH4, NRARP, NUAK1, NUDT12, OBI1, OSBPL1A, OSTF1, OXSR1, PAK1,
PAK2, PAK3, PDPK2P, PHKG1, PHKG2, PLA2G6, PLK1, PLK2, PLK3, PNCK, POTEA, POTEB, POTEB2, POTEC, POTED, POTEE, POTEF, POTEG, POTEH, POTEI, POTEJ, POTEM, PPP1CA, PPP1CB, PPP1CC,
PPP1R12A, PPP1R12B, PPP1R12C, PPP1R13B, PPP1R16A, PPP1R16B, PPP1R27, PPP2CA, PRICKLE1, PRICKLE2, PRKAA1, PRKACA, PRKACB, PRKACG, PRKCA, PRKCD, PRKCH, PRKCI, PRKCQ, PRKG2, PRKX, PRKY, PSKH1, PSMC1, PSMD10,
PSMD4, Q5SRD3, Q5T2P9, RAB23, RAI14, RB1, RBPJ, REL, RELA, RELB, RFXANK, RIPK3, RIPK4, RNASEL, RPS3, RPS6KA4, SBK2, SHANK1, SHANK3, SIK1, SLF1, SNCAIP, SOWAHB, SOWAHC, SOWAHD,
SQSTM1, SRC, STAT1, STAT3, STK24, STK25, STK33, STK4, SUMO2, TANC1, TANC2, TAP2, TEX14, TNKS, TNKS2, TNNI3K, TONSL, TP53, TP53BP2, TRANK1, TRIM28, TRPA1, TRPC1, TRPC4, TRPC5,
TRPC6, TRPC7, TRPV5, TRPV6, TSSK1B, TSSK4, TUBA1A, TUBA1B, TUBA1C, TUBA3C, TUBA3E, TUBA4B, TUBA8, TUBB, TUBB2A, TUBB2B, TUBB4A, TUBB4B, TUBB6, TUBB8, UACA, UBC, UBD, USH1G, VAMP7,
YWHAB, YWHAE, YWHAG, YWHAH, YWHAQ, YWHAZ, ZDHHC13, ZDHHC17

Gene set: Variola virus ankyin-like protein (gene: O1L)
